Organism: Homo sapiens
Source: miEAA, miRPathDB GO Biological process mature

microRNAs (1):
- hsa-miR-135a-5p

microRNA set: vitamin transport
